Relations of Homo sapiens UBE2J2 in curated interaction databases, through Pathway Commons

UBE2J2 interacts with ALOX12B (BioGRID) [PMID 33961781]; AQP6 (IntAct/BioGRID) [PMID 32296183]; ARG1 (BioGRID) [PMID 33961781]; ATP13A2 (IntAct/BioGRID) [PMID 22645275]; CASP14 (BioGRID) [PMID 33961781]; CDSN (BioGRID) [PMID 33961781]; EGFR (BioGRID) [PMID 29069742]; ELOVL7 (IntAct/BioGRID) [PMID 32296183]; FBXO7 (BioGRID) [PMID 27503909]; GNB2 (IntAct) [PMID 32814053]; HAL (BioGRID) [PMID 33961781]; HECW1 (BioGRID) [PMID 26949039]; HERC4 (BioGRID) [PMID 22496338]; HERC5 (BioGRID) [PMID 35671810]; HNRNPH1 (BioGRID) [PMID 26760575]; HNRNPL (BioGRID) [PMID 28611215]; ITCH (BioGRID) [PMID 22496338]; KLK7 (BioGRID) [PMID 33961781]; KPRP (BioGRID) [PMID 33961781]; MARCHF6 (BioGRID) [PMID 29519897, 35941365]; MBL2 (BioGRID) [PMID 33961781]; MDM2 (BioGRID) [PMID 30017913]; MGRN1 (BioGRID) [PMID 19549727]; NEDD4L (BioGRID) [PMID 22496338]; NUDCD2 (BioGRID) [PMID 32665550].
UBE2J2 interacts with PDE4DIP (IntAct) [PMID 19549727]; PKLR (BioGRID) [PMID 33961781]; PRKN (BioGRID) [PMID 16720581, 24647965]; RBP1 (IntAct/BioGRID) [PMID 32296183]; RNF10 (BioGRID) [PMID 19549727]; RNF185 (BioGRID) [PMID 24019521]; TMEM129 (BioGRID) [PMID 24807418]; TMEM14B (IntAct/BioGRID) [PMID 32296183]; TPK1 (BioGRID) [PMID 33961781]; TRIM25 (BioGRID) [PMID 19549727, 29117863]; TRIM59 (IntAct/BioGRID) [PMID 32296183]; UBA1 (BioGRID) [PMID 27425610, 36563856]; UBC (BioGRID) [PMID 22496338]; UBE2G2 (HPRD) [PMID 8393731]; WFS1 (IntAct) [PMID 32814053]; WWP2 (BioGRID) [PMID 22496338]; XIAP (BioGRID) [PMID 19549727].